Cynomys gunnisoni: curated Gene Ontology annotations
Source: UniProt-GOA
Evidence codes: ISS sequence or structural similarity

mitochondrial inner membrane (cellular component, GO:0005743)
- MT-CYB (Cytochrome b): located in, ISS
